Compound: rofecoxib
Species: Homo sapiens
Database: DSigDB
Evidence: text mining of abstracts

Genes named with it (2):
- COX8C (cytochrome c oxidase subunit 8C): PMID 20491074, 22819703, 20692174, 23139590, 19957931, 20725517
- PTGS1 (prostaglandin-endoperoxide synthase 1): PMID 20513575, 20491074, 24250402, 20692174, 20022033, 20569079
